3-oxo-5-alpha-steroid 4-dehydrogenase activity
Homo sapiens, miEAA, miRPathDB GO Molecular function mature

microRNAs (7):
- hsa-miR-1233-5p
- hsa-miR-4481
- hsa-miR-4745-5p
- hsa-miR-6731-5p
- hsa-miR-6778-5p
- hsa-miR-6878-5p
- hsa-miR-8085
